Organism: Homo sapiens
Source: Harmonizome dataset CCLE Cell Line Gene Expression Profiles
Set type: cell line
Association: gene-cell line associations by differential expression of gene across cell lines
Measurement: gene expression by microarray

High expression (559):
OBP2B, CD207, GK5, OBP2A, MIR3682, KRT75, REC114, PLSCR2, ART3, FLJ21369, TLR1, PROKR2, SLC35D4, COMMD2, BSPRY, CEBPG, PGBD5, ATL2, SURF2, SASS6, GOLGA4, LOC100505774, MTFR1, ZNF879, AZGP1,
COX5B, RHPN2, PDCD5, SLC2A11, SPPL3, NRARP, UBE2Q2, LOC100133039, LINC00597, EN1, ZNF829, ZNF507, ATP13A5, TMEM63A, PPP4R3B, LIN9, CCL28, ZNF146, LOC440981, ADAM28, SLC30A8, FMO2, VAX2, HORMAD1, RASL11B,
CALCB, DSG3, KIT, CCSER2, LSM14A, PSME4, ANKRD27, GPR75, TFCP2L1, PTH2R, GPATCH1, PEX13, ENTR1, ZNF354A, ZNF566, AFDN, SGO1, STRN, CYP26B1, CLEC4F, NECTIN4, ZNF780B, KLF6, MRPL15, GCNT2,
ABCA4, URI1, ZNF567, ACTR6, ATR, MPHOSPH10, C19orf47, MTBP, NR1D2, GARNL3, RGR, RHOT1, ZNF382, ZRANB1, RPS27A, DENND11, SPRTN, PPIL4, ZNF565, FBL, RB1CC1, GASK1A, XPO1, DPH7, TP53BP2,
FAR1, ZBTB35, NT5C3B, SUSD6, FIGLA, NUDT19, KRT16, ZNF644, MPC1, CEP89, DDX59, SYT15, DPY30, TBX19, ZNF260, ZMYND19, ZNF571, PNO1, AKT2, PSMA4, CLHC1, VDAC3, RPL23, BTBD1, PSMC4,
PHLPP1, MESP1, ZBTB41, WIF1, EFNA1, NPR3, ZNF639, DPY19L3, PNPT1, CCNE1, UBTD2, MRPL30, ZBTB2, TIA1, HDGF, SLC12A1, MRPL19, SYNE4, GRHL3, DSC2, WNK2, SERAC1, TET3, IFT172, MAPKAPK2,
POLR2I, TRPS1, RBM41, MRPS21, STAG1, CIART, CA8, ZNF780A, LRP3, ZNF33A, STAC, FAAP24, LRRC8B, ZNF251, ESYT2, MAGOH, DBR1, EIF3K, EFNA4, YES1, GRAMD1A, PDZD2, RPP14, SUMO4, SPAST,
ZNF529, BARX2, RTKN, PPP1R1A, ZNF502, GABRP, KATNA1, ERVMER34-1, CXADR, L3MBTL4, ZNF302, EEF1D, TBC1D8, RANBP17, ZNF30, INPP5E, ZNF883, RPL30, REV1, HEY2, RGMA, POGK, PRADC1, LRRFIP2, ZNF440,
SUZ12, MFN1, RYK, IFNA6, CSRNP2, PSMD10, VN1R2, CALM2, CASC3, SET, LOC440028, DGAT2, RAD21, DSCC1, MCL1, MBP, ZNF573, UGP2, OPN1SW, ARHGAP28, GTF3C4, PRICKLE1, PHF20L1, TXNDC9, CAPN7,
RPA4, DESI2, RHOV, TMEM123, POLE4, SANBR, ZIM2, CDC37L1, SETD5, RNF139, PPP1CB, MARCO, ZNF527, ENSA, ARHGAP29, NIFK, NUF2, DAPK1-IT1, TTYH1, ZNF383, HRCT1, ENDOG, ZHX1, PGM2, KIF20B,
FZD8, PAQR6, GUCY1A1, TIMM17A, IGSF9, GABBR1, ZNF451, NOXA1, KCNQ4, HES1, ILF2, ABL2, DNTTIP2, ZNF7, METTL4, TUT7, GNL3, BTG1, TM4SF1, ZNF501, PLSCR1, RPS16, ZNF519, THUMPD2, CENPQ,
FNTA, EFNA3, ASAP3, HEBP2, MYBL1, C19orf12, DCUN1D4, PTBP2, ZNF607, ARMC1, MYO19, ZNF140, WDR5, NOTCH1, CALML5, MTIF2, MYEOV, KRT23, TAS2R5, NDUFB6, UTP23, MAP3K9, FAM76A, MSL1, CDK1,
RBM18, ZNF560, CAMSAP1, TRPC3, NACA4P, TRMT10C, NOL8, INSC, FLAD1, LYPLA1, TPRKB, RCOR3, ATP13A4, SNAPC4, HOXC11, ZNF875, ZNF627, C9orf78, USP54, CNOT10, GLYATL2, NACA, KLF11, ZNF585A, EDN1,
MRPL13, DNAH14, FAM193B, RASAL2, RPS21, LSM3, MRPL47, TLR6, OAT, COMMD1, RPS14, NAA10, ZNF239, LOC100506834, DNAJC7, SELENOI, DHDH, DIP2B, POLB, BARD1, DSC1, DDX55, MPP3, HAPLN3, PRPF3,
COX6B1, FLVCR1, BOLA3, KRT72, GOLGA7, UBA2, ATXN7, NOPCHAP1, CHTOP, UTP6, MRPL41, DNAJC19, ZNF69, IDH2, ALKAL2, MRPS12, RPRML, B4GALT2, CNKSR3, CENPU, MED22, LGALSL, REV3L, SEH1L, MDH1,
MGST3, LOC100505912, ARL9, RPRD1A, COX7B, NDUFB9, BCLAF1, PAPOLG, AFTPH, OPRK1, TBC1D31, KIFC2, TOR1A, EIF3E, CSNK1E, EBLN2, C1orf159, USP34, CT83, SF3B6, HOTAIR, CCDC88C, CEP70, CNGA1, ENTREP1,
DUSP12, ABCD3, ZNF217, MAP3K21, PANK3, RGS10, ATAD2, SLC25A51, ABCA11P, VPS13A, CCNJ, ZNF750, TMEM64, RGS9BP, CHODL, PROM1, LRATD2, CRIPT, FEM1B, ABHD5, PPP1R21, FAM161A, ATF1, HOOK3, SYCP2,
FAIM, EXD1, DAND5, CLDN8, UBAC1, BOC, MIER3, MAP4K3, NCK1, SSNA1, RPL8, ZNF250, DUSP11, MLLT6, NFXL1, PDS5A, KDF1, SIX2, IL17RB, PTPRK, CSDE1, ZNF32, GGNBP2, ULK3, RBM34,
CRTC3, COX7A2L, TMEM65, ZNF677, YOD1, GAS1, POLR2H, ZNF569, RAF1, PRC1, MSS51, SPIDR, C8orf76, TBCB, OTUD6B, MRPS22, STEEP1, RASA2, RPL14, PHF2, SAMD4B, ESYT3, TRAPPC5, TMPRSS13, ZNF469,
EXD3, TSLIG3C, CCT4, UCK2, ARMC8, SERBP1, TXN, BMP6, TMEM38B, NHP2, SAT1, LURAP1L, ZNF700, ATG4A, MMP7, MAP3K2, ATP6V1B1, FNBP1L, B3GNT2, KLHL12, PSMD8, SMCO1, CLK4, MYRFL, NDUFS5,
TAFA4, ZNF682, ZNF680, MRPL42, ABRACL, CKS2, SBSN, LCT, RASD2, CHRNA5, NDUFB4, CALCA, RPL36, NFIB, STOX1, CYP1B1, SAYSD1, WEE1, GARRE1, ARL8A, VTCN1, ELAVL2, ZNF37BP, ZNF420, VXN,
YPEL2, NFKBID, TLR5, ELK4, KCTD15, PLEKHG1, DCLK2, OR8D2, ZXDC, CENPF, CNOT6, RAB4A, CTBP2, NSUN7, WTAP, PIK3CA, LAMP2, ITIH4, DDX18, COX6C, SLC71A1, IDI2-AS1, SOCS7, NSMCE2, PDCD2L,
UBP1, SH3PXD2B, NEK2, SDHC, HLTF, VPS72, GUF1, MAPK8, SLC7A9

Low expression (468):
DCTN3, SAMM50, PPP1R7, FRG1, CDIPT, GTF2F1, ATG4B, ATP6AP2, ZCCHC3, ARMC5, ITPA, XG, METTL17, COPS8, REEP4, RBCK1, CHMP7, TM9SF1, CSNK2A1, AP2A1, DDOST, SLC35A2, DUSP28, GPKOW, SRPK3,
AOAH, GCG, BIN3, STARD3, PDIA3, ATF7IP, SUFU, ILKAP, FGF11, SEC24D, XPA, HDLBP, IGBP1, VRK3, CDK2AP2, RPL10, RBBP7, ATP6V0C, PXMP4, ZNF556, LOC100507506, SPNS1, CDH18, OTUD5, PEX14,
NDUFA10, APEX2, WDR13, MTERF4, TTTY14, MMP21, D2HGDH, IFT54, GTPBP6, R3HCC1, ZNF182, HSD17B11, MED10, DMGDH, ARAF, FADS1, M6PR, HNRNPUL2, SEC23B, CD68, CHMP2A, CAPZA3, PLEKHG5, DDX47, ZBED1,
GPR31, MBTPS2, TMED10, COPS9, DAP, GLOD5, PRNT, MED14, CCL17, CASP9, FHIP2B, ACTMAP, TM9SF4, USP9X, RBMY2FP, B3GNT1, DLL1, MTTP, SZRD1, SMC1A, DMAC2, SMCR8, TSR2, UBE2F, FREY1,
TRMO, CTRB2, MED25, GRIPAP1, STRADA, NIPA2, TMEM107, SEPTIN2, CYP2A7, AP3D1, DIO1, SNPH, PHKG1, LINC00460, KPTN, FAM167B, MED16, DHRSX, PSME1, PITPNM1, ZBTB17, AKAP17A, DDRGK1, ANKRD11, SCAMP4,
ZNF747, UBE2M, GMPR2, ATOSB, MYDGF, ZNF446, NPY6RP, CA5A, KIAA0319, ZMYND8, PRPF8, THAP4, TBC1D20, LHX3, PRB1, SFXN5, OR1F2P, TRPV5, TICAM1, NSAP11, CREBL2, POLR3GL, DTYMK, CYP4F12, CCAR2,
CARD11, HTR7P1, MEGF8, CALM3, CSRP1, ATPSCKMT, KHDC1L, BCLAF3, VPS11, AP2S1, FBXO42, LAMP1, CXorf38, KRABD4, FZR1, TINF2, MAGED2, EPX, DHRS1, GRK1, TGOLN2, LOC100631378, POLR2E, PDIA4, BORCS5,
UBQLN2, RNPEPL1, GLG1, LRRFIP1, ZNF580, KIAA0753, SLC9A1, CHPF2, SF3B2, CLSTN1, POU2F2, SELENOH, DPEP1, LOC100129361, UBXN6, IFNB1, GTF3C1, STK25, MLEC, OXA1L, TTLL6, ERP29, PYY, EIF5A, ARSK,
RANGRF, FAP, ADH4, RNF167, STRAP, FTSJ1, OGFOD3, GANAB, ZRSR2, TYW1, NBAS, IGF2-AS, LOC441179, ANP32B, PWRN2, RND2, STRIP2, AKT1S1, FICD, PPP6R1, TPP1, C2, APOL1, IDH3G, RNF31,
GPR137, PSG4, APOBEC3F, HDAC4, UBIAD1, FBXO15, U2AF2, TOX4, BLK, LOXHD1, APMAP, SEC31A, APOM, LOC152225, RND1, PDIA6, ZNF584, ZBTB45, MAP1LC3B, POLR3D, KIRREL2, RAB11B, RPGR, MED11, LRRC46,
ZNF512, DES, LOC100506272, SPCS3, FUNDC1, SLC39A14, PHTF1, UBA1, SNCG, UTP3, SLC6A12, NEDD8, IQSEC2, YJU2, ST3GAL5, ATOH8, ATPAF2, ARHGAP1, BBIP1, SH3BGRL3, OIT3, ZDHHC24, BMPER, CD99P1, PPP1R37,
FBXL15, MORN5, CCDC22, GCM1, SYAP1, SYP, EFHD2, SLC47A2, C10orf90, SPMIP5, LENG1, PAAF1, HMX1, NPC1L1, COX15, PNKP, ASB11, WDR45, TNFSF8, SERPINH1, LOC100130987, BBS4, FGF14-IT1, IL36A, C12orf60,
TTYH2, ZNF366, LOC100507461, LOC730236, ADAMTSL5, ICMT, KCND1, ANKRD34A, SPAG7, TMIE, FLNC, NOL9, CD52, NEK9, OPRM1, HERC2, KSR1, CREB3L3, LILRA2, ZNF574, BAX, TANGO6, DDX24, DERL2, TNP1,
MAPK1IP1L, CMIP, TLCD3B, FSCN2, CCDC127, RAG1, LOC100129104, MED31, LZIC, LOC729173, IP6K3, CTNNAL1, TBC1D25, COPS3, GPR135, ACOT7, UGT3A1, CHMP4A, SPAG17, CRYGN, BAIAP3, KCNE2, ERCC2, RPS6KA3, HOXA6,
LY6G6C, PKNOX2, USP11, HSPA5, CLPB, KRT79, PNOC, FAM120C, ADRA1B, MS4A4A, CLPTM1, PIGU, DOK7, CLCN6, DRG2, PASK, TMEM35B, OXT, ARHGEF1, AQP11, ARL2BP, RNASE1, WDR25, SRM, CD79A,
SRR, RPN2, GDPD2, PRSS37, TMEM248, BTG4, IL5, ZNF428, SLC37A2, EVI5L, CSTPP1, SLCO2A1, TIMM17B, NRM, CACNA1I, LOC100505978, IRF9, FAM181B, MRPL43, CHRNB1, AGAP2, ACTR1A, SIX5, NMNAT1, ALG13,
SMARCD1, FSIP1, GBF1, SPNS2, KDELR1, KHNYN, CACTIN, CACNG3, UBR4, SNX5, BORCS6, RIOX1, RIPPLY2, SDF2L1, ILDR2, CHD4, HOXB9, RFX1, DGLUCY, RASL10B, DNAI2, SLX4IP, MYRF, TPST2, MDGA1,
CYP26A1, SAE1, INTS4, IFI27L1, CHIA, LOC541472, BCL2A1, SYT2, MAN2B2, B9D2, LRFN2, PGBD4, ARHGAP17, COX7A1, IGFALS, MYL11, SYNGAP1, RAI1, TMEM230, IL22, KDM5C, CYB5A, ATP6AP1, MPDU1, DPCD,
ANKRD30BL, OR1A1, USP27X, LINC01023, PCSK4, HOXB4, PARK7, XCR1, TMED4, ATP6V0D1, ING5, BMP1, VASP, TRIM28, HOXA-AS2, TRPC6, HDAC6, CABP7

Set: HCC1599
disease: primary ductal carcinoma (Cell Line Ontology, CLO_0003641)
